# glucose binding (GO:0005536)

Organism: Rattus norvegicus
Source: miEAA, GO Annotations indirect mature

microRNAs (1):
- rno-miR-1-3p
